Organism: Homo sapiens
Source: Human Phenotype Ontology gene annotations

Genes with this phenotype in their diseases (10):
- CYBC1 (cytochrome b-245 chaperone 1): granulomatous disease, chronic, autosomal recessive, 5 (OMIM:618935, 1/1)
- PGM3 (phosphoglucomutase 3): immunodeficiency 23 (OMIM:615816, 7/9)
- WDR1 (WD repeat domain 1): periodic fever, immunodeficiency, and thrombocytopenia syndrome (OMIM:150550)
- MYD88 (MYD88 innate immune signal transduction adaptor): pyogenic bacterial infections due to MyD88 deficiency (OMIM:612260, 4/9)
- IL1RN (interleukin 1 receptor antagonist): sterile multifocal osteomyelitis with periostitis and pustulosis (OMIM:612852, 2/2)
- BLM (BLM RecQ like helicase): Bloom syndrome (ORPHA:125, occasional)
- LCK (LCK proto-oncogene, Src family tyrosine kinase): severe combined immunodeficiency due to LCK deficiency (OMIM:615758, 1/1)
- LCP2 (lymphocyte cytosolic protein 2): immunodeficiency 81 (OMIM:619374, 1/1)
- OTULIN (OTU deubiquitinase with linear linkage specificity): autoinflammation, panniculitis, and dermatosis syndrome, autosomal dominant (OMIM:621030, 1/1)
- NTRK1 (neurotrophic receptor tyrosine kinase 1): Hereditary sensory and autonomic neuropathy type 4 (ORPHA:642, frequent)

Further genes annotated to more specific terms (75):
MPEG1 IKBKB ABCB4 PTPN6 B2M NCF2 BTK ITGB2 G6PC3 NHEJ1 PAN2 SMAD4 PSEN1 ACVRL1 STAT3 RAC2 TP53 RAG2 MEFV IRAK4 TTC7A DCLRE1C PKHD1 DLX3 NCF1
IKZF3 PSTPIP1 CLCN7 BRCA1 NCF4 IL6ST CDKN2A RAG1 VANGL1 SEC61A1 ELF4 DMP1 PSENEN XIAP PHEX RIPK1 CYBA MNX1 KRAS IL10RB IGKC ELANE DOCK8 MAX FGF23
IKBKG IGHM CARMIL2 PI4KA PALB2 CTSC ZNF341 GJB2 ENPP1 CYBB FGFR3 ENG PALLD IL10RA RABL3 TGFB1 PDCD1 GJB6 IL17RA UBE2A SRP68 IL6R IGHG2 DDR2 BRCA2

Phenotype: Abscess
An abscess is a localized collection of purulent material surrounded by inflammation and granulation.
Identifier: HP:0025615
Parent terms: is a Abnormal immune system morphology
Child terms with annotated genes: Rectal abscess (10); Subcutaneous abscess (3); Lung abscess (3); Sterile abscess (5); Brain abscess (4); Tooth abscess (8); Cutaneous abscess (35); Anorectal abscess (1); Liver abscess (12); Peritoneal abscess (12)
